pancreas
Danio rerio, FishEnrichr library Anatomy GeneRIF

Set type: genes linked to the term through PubMed papers that mention both

Genes (10):
bhlha15, cftr, epas1b, jag1b, jag2b, leg1.1, lnx2a, lnx2b, nr5a2, ptf1a
